# proteinuria

Organism: Rattus norvegicus
Source: Alliance of Genome Resources disease annotations
Evidence codes: IAGP association of genotype and phenotype; IDA direct assay; IEA electronic annotation; IEP expression pattern; IMP mutant phenotype

A kidney disease that is characterized by the presence of excess proteins in the urine.

Associated genes (97):
- Ace (angiotensin I converting enzyme): marker via orthology, IEA based on ACE (Hsa) | implicated via orthology, IEA based on ACE (Hsa) | implicated, IMP PMID:10844603; IMP PMID:16902320
- Add3 (adducin 3): implicated, IMP PMID:32029431
- Adm (adrenomedullin): marker via orthology, IEA based on ADM (Hsa)
- Ager (advanced glycosylation end product-specific receptor): implicated, IDA PMID:21796806 | implicated via orthology, IEA based on AGER (Hsa) | marker via orthology, IEA based on AGER (Hsa)
- Agtr1a (angiotensin II receptor, type 1a): implicated, IMP PMID:20042458
- Akr1b1 (aldo-keto reductase family 1 member B1): implicated via orthology, IEA based on AKR1B1 (Hsa)
- Akr1b1-ps1 (aldo-keto reductase family 1, member B1 (aldose reductase), pseudogene 1): implicated via orthology, IEA based on AKR1B1 (Hsa)
- Akr1b1-ps2 (aldo-keto reductase family 1, member B1 (aldose reductase), pseudogene 2): implicated via orthology, IEA based on AKR1B1 (Hsa)
- Akr1b1-ps3 (aldo-keto reductase family 1, member B1 (aldose reductase), pseudogene 3): implicated via orthology, IEA based on AKR1B1 (Hsa)
- Alb (albumin): marker via orthology, IEA based on ALB (Hsa) | marker, IEP PMID:15102963
- Alox12 (arachidonate 12-lipoxygenase, 12S type): implicated via orthology, IEA based on ALOX12 (Hsa)
- Anks6 (ankyrin repeat and sterile alpha motif domain containing 6): implicated, IAGP PMID:7933831; IAGP (Anks6<PKD>) PMID:7933831
- B2m (beta-2 microglobulin): marker via orthology, IEA based on B2M (Hsa)
- C6 (complement C6): implicated, IDA PMID:2672823
- Casr (calcium-sensing receptor): implicated, IDA PMID:19188910
- Ccl4 (C-C motif chemokine ligand 4): marker via orthology, IEA based on CCL4 (Hsa)
- Cd55 (CD55 molecule (Cromer blood group)): implicated, IMP PMID:12427125
- Cfh (complement factor H): marker, IEP PMID:22815489
- Ciita (class II, major histocompatibility complex, transactivator): implicated via orthology, IEA based on CIITA (Hsa)
- Clu (clusterin): marker, IEP PMID:18274700
- Col4a5 (collagen type IV alpha 5 chain): implicated, IMP PMID:34675305; IMP (Col4a5<em1Matsu>) PMID:34675305; IMP (Col4a5<em2Matsu>) PMID:34675305; 1 more
- Crp (C-reactive protein): marker via orthology, IEA based on CRP (Hsa)
- Csf1 (colony stimulating factor 1): implicated, IDA PMID:8573750
- Cst3 (cystatin C): marker via orthology, IEA based on CST3 (Hsa)
- Ctsb (cathepsin B): implicated, IDA PMID:19023196
- Ctsl (cathepsin L): implicated, IDA PMID:19023196
- Cubn (cubilin): implicated via orthology, IEA based on CUBN (Hsa)
- Cxcl10 (C-X-C motif chemokine ligand 10): implicated, IMP PMID:16382022
- Cyp11b2 (cytochrome P450, family 11, subfamily b, polypeptide 2): implicated, IMP PMID:15939810
- Drd1 (dopamine receptor D1): implicated via orthology, IEA based on DRD1 (Hsa)
- Edn1 (endothelin 1): marker, IEP PMID:20666571
- Epb41l5 (erythrocyte membrane protein band 4.1 like 5): implicated via orthology, IEA based on epb41l5 (Dre)
- Epo (erythropoietin): marker via orthology, IEA based on EPO (Hsa)
- F7 (coagulation factor VII): marker via orthology, IEA based on F7 (Hsa)
- Ggt1 (gamma-glutamyltransferase 1): marker via orthology, IEA based on GGT1 (Hsa)
- Havcr1 (hepatitis A virus cellular receptor 1): marker, IEP PMID:16467126 | marker via orthology, IEA based on HAVCR1 (Hsa)
- Havcr1l1 (hepatitis A virus cellular receptor 1 like 1): marker via orthology, IEA based on HAVCR1 (Hsa)
- Havcr1l2 (hepatitis A virus cellular receptor 1 like 2): marker via orthology, IEA based on HAVCR1 (Hsa)
- Hif1a (hypoxia inducible factor 1 subunit alpha): marker, IEP PMID:31784544
- Hps1 (HPS1, biogenesis of lysosomal organelles complex 3 subunit 1): implicated via orthology, IEA based on hps1 (Dre)
- Hr (HR, lysine demethylase and nuclear receptor corepressor): implicated, IMP PMID:21325752
- Icam1 (intercellular adhesion molecule 1): marker, IEP PMID:22681549
- Ifnb1 (interferon beta 1): implicated, IDA PMID:17942968
- Igf1 (insulin-like growth factor 1): implicated via orthology, IEA based on IGF1 (Hsa)
- Il1rn (interleukin 1 receptor antagonist): implicated via orthology, IEA based on IL1RN (Hsa)
- Il6 (interleukin 6): marker via orthology, IEA based on IL6 (Hsa)
- Lamb2 (laminin subunit beta 2): implicated, IMP PMID:21511833
- Lepr (leptin receptor): implicated, IMP PMID:27465994; IAGP (Lepr<fa>) PMID:20159938; IAGP PMID:20159938; 1 more
- Lipc (lipase C, hepatic type): marker via orthology, IEA based on LIPC (Hsa)
- Lrp2 (LDL receptor related protein 2): implicated, IDA PMID:12121845
- Mgat5 (alpha-1,6-mannosylglycoprotein 6-beta-N-acetylglucosaminyltransferase): implicated, IAGP PMID:21257920
- Mmp2 (matrix metallopeptidase 2): implicated, IMP PMID:37643020; IMP (Mmp2<em2Mcwi>) PMID:37643020
- Mmp9 (matrix metallopeptidase 9): marker via orthology, IEA based on MMP9 (Hsa)
- Mthfr (methylenetetrahydrofolate reductase): implicated via orthology, IEA based on MTHFR (Hsa)
- Myh9 (myosin, heavy chain 9): implicated via orthology, IEA based on MYH9 (Hsa)
- Ncf2 (neutrophil cytosolic factor 2): implicated, IMP PMID:22326221; IMP (Ncf2<em1Mcwi>) PMID:22326221
- Nckap5 (NCK-associated protein 5): implicated, IAGP PMID:21257920
- Nphs1 (NPHS1 adhesion molecule, nephrin): implicated via orthology, IEA based on nphs1 (Dre)
- Nphs2 (NPHS2 stomatin family member, podocin): implicated via orthology, IEA based on nphs2 (Dre) | implicated, IDA PMID:15882266
- Npnt (nephronectin): implicated via orthology, IEA based on npnta (Dre)
- Nppb (natriuretic peptide B): implicated, IMP PMID:26063669
- Nr4a1 (nuclear receptor subfamily 4, group A, member 1): implicated, IMP PMID:24722447; IMP (Nr4a1<m1Mcwi>) PMID:24722447
- Optn (optineurin): marker, IEP PMID:25096716
- Osgep (O-sialoglycoprotein endopeptidase): implicated via orthology, IEA based on KAE1 (Sce)
- Pdpn (podoplanin): marker, IEP PMID:18199599
- Pkhd1 (PKHD1 ciliary IPT domain containing fibrocystin/polyductin): implicated, IAGP PMID:24722447
- Pla2g7 (phospholipase A2 group VII): implicated via orthology, IEA based on PLA2G7 (Hsa)
- Pon1 (paraoxonase 1): marker via orthology, IEA based on PON1 (Hsa)
- Ppargc1a (PPARG coactivator 1 alpha): implicated via orthology, IEA based on PPARGC1A (Hsa)
- Psme2-ps1 (proteasome activator subunit 2, pseudogene 1): implicated, IAGP PMID:21257920
- Pth (parathyroid hormone): marker via orthology, IEA based on PTH (Hsa)
- Rab38 (RAB38, member RAS oncogene family): implicated, IAGP PMID:23291471; IAGP (Rab38<em1Mcwi>) PMID:23291471; IAGP PMID:15758045
- Rag1 (recombination activating 1): implicated, IMP PMID:23364523; IMP (Rag1<em2Mcwi>) PMID:23364523; IMP (Rag1<em1Mcwi>) PMID:23364523
- Retn (resistin): marker via orthology, IEA based on RETN (Hsa)
- Sdc1 (syndecan 1): marker, IEP PMID:16622173
- Serpina1 (serpin family A member 1): marker, IEP PMID:11239198
- Serpine1 (serpin family E member 1): marker via orthology, IEA based on SERPINE1 (Hsa)
- Serpinf1 (serpin family F member 1): implicated via orthology, IEA based on SERPINF1 (Hsa)
- Sh2b3 (SH2B adaptor protein 3): implicated, IMP PMID:25776069; IMP (Sh2b3<em1Mcwi>) PMID:25776069
- Shc1 (SHC adaptor protein 1): implicated, IMP (Shc1<em4Mcwi>) PMID:27270176; IMP PMID:27270176
- Slc9a1 (solute carrier family 9 member A1): implicated, IMP PMID:31250553
- Snrpd1 (small nuclear ribonucleoprotein D1 polypeptide): implicated via orthology, IEA based on SNRPD1 (Hsa) | implicated, IDA PMID:16418806
- Sorcs1 (sortilin-related VPS10 domain containing receptor 1): implicated, IMP PMID:23780848; IMP (Sorcs1<em1Mcwi>) PMID:23780848
- Spp1 (secreted phosphoprotein 1): marker, IEP PMID:18443355
- Tgfb1 (transforming growth factor, beta 1): implicated, IMP PMID:23249995
- Timd2 (T-cell immunoglobulin and mucin domain containing 2): marker via orthology, IEA based on HAVCR1 (Hsa)
- Tlr9 (toll-like receptor 9): implicated via orthology, IEA based on TLR9 (Hsa)
- Tmem163 (transmembrane protein 163): implicated, IAGP PMID:21257920
- Tmem63c (transmembrane protein 63c): marker, IEP PMID:30900988
- Tmem67 (transmembrane protein 67): implicated, IAGP PMID:11095650; IAGP (Tmem67<wpk>) PMID:11095650
- Trpc3 (transient receptor potential cation channel, subfamily C, member 3): marker, IEP PMID:19887786
- Trpc6 (transient receptor potential cation channel, subfamily C, member 6): marker, IEP PMID:31784544; IEP PMID:19887786
- Tuba1c-ps1 (tubulin, alpha 1C, pseudogene 1): implicated, IAGP PMID:21257920
- Vcam1 (vascular cell adhesion molecule 1): marker via orthology, IEA based on VCAM1 (Hsa)
- Vegfa (vascular endothelial growth factor A): implicated via orthology, IEA based on vegfaa (Dre)
- Vtn (vitronectin): implicated, IMP PMID:9621282
- Zeb2 (zinc finger E-box binding homeobox 2): marker, IEP PMID:31784544

Shown not to apply (1):
- Tmem67 : not implicated, IAGP PMID:11095650

Further genes annotated to more specific terms (142):
A2m, Acat1, Acmsd, Actr2, Agt, Alox5, Angpt1, Angpt2, Anxa5, Apoa1, Apob, Apoc2, Apoc3, Apoe, Arhgdia, Avil, Baiap2, Bglap, C13h1orf226, C3, C5, Cat, Ccl1, Ccl11, Ccl7,
Cd2ap, Cd36, Cd59b, Cdkn1a, Cfi, Cfl1, Cmip, Coq2, Coq6, Coq8a, Coq8b, Cpb2, Ctag2, Ctag2l1, Ctag2l2, Ctns, Cttn, Cx3cl1, Cx3cr1, Cxcr4, Cyp11a1, Cyp27b1, Daam2, Ddc, Ddit3,
Dgat1, Dgke, Ece1, Ednra, Emp2, F2, Fas, Fat1, Gapvd1, Gata3, Gon7, Gp1ba, Gpam, Gpx1, Gpx3, Gpx4, Igfals, Il13, Il17a, Il1b, Il4, Il5, Itsn2, Kank2, Kat2a,
Kat2b, Kcnj1, Kirrel1, Kirrel2, Kirrel3, Lage3, Lama5, Lgals1, Magi2, Mnmip1, Mpv17, Nes, Nfkbia, Nos1, Nos1ap, Nppa, Nr3c1, Nup107, Nup133, Nup160, Nup205, Nup85, Nup93, Pak2, Piga,
Pigt, Plce1, Podxl, Ptgs2, Ptpro, Ptpru, Ren, RT1-B, RT1-Ba, RT1-Bb, Scnn1a, Scnn1b, Scnn1g, Serpinc1, Sgpl1, Sh3kbp1, Smad1, Smarcal1, Soat2, Sod2, Srebf2, Star, Stat6, Stom, Stoml3,
Tbc1d8, Tbc1d8b, Tbc1d9, Tbc1d9b, Tfpi, Tnfrsf11b, Tns2, Tp53rka, Tp53rkb, Tprkb, Vim, Vldlr, Wdr4, Wdr73, Wt1, Xdh, Yrdc

Identifier: DOID:576
Synonyms: proteinurias
Parent terms: is a kidney disease; is a Urination Disorders; is a Urological Manifestations
Child terms with annotated genes: Donnai-Barrow syndrome (1); nephrosis (154); hemoglobinuria (8)
